# phosphoprotein phosphatase activity

Organism: Saccharomyces cerevisiae S288C
Source: Gene Ontology annotations
Aspect: molecular function
Evidence codes: IBA biological aspect of ancestor; IDA direct assay; IEA electronic annotation; IGI genetic interaction; IMP mutant phenotype; ISA sequence alignment; NAS non-traceable author statement

Catalysis of the reaction: a phosphoprotein + H2O = a protein + phosphate. Together with protein kinases, these enzymes control the state of phosphorylation of cellular proteins and thereby provide an important mechanism for regulating cellular activity.

Genes annotated directly (14):
- CDC14 (phosphoprotein phosphatase CDC14): enables, IDA (has input FIN1) PMID:17173039; IDA PMID:17173039; IDA (has input BUD3) PMID:24319056; IDA (has input SMC4) PMID:24319056; 5 more
- DCR2 (phosphoprotein phosphatase): enables, IDA (has input IRE1) PMID:16990850; IDA (has input SIC1) PMID:17673172; IMP (has input SIC1) PMID:17673172; IBA
- FCP1 (protein serine/threonine phosphatase): enables, IEA
- NEM1 (Nem1-Spo7 phosphatase catalytic subunit NEM1): contributes to, IDA (has input PAH1) PMID:15889145; IDA (has input PAH1) PMID:25359770
- PHO13 (4-nitrophenylphosphatase): enables, IDA PMID:9561742
- PPH3 (phosphoprotein phosphatase PP4 catalytic subunit PPH3): enables, IDA PMID:22333918
- PPQ1 (protein-serine/threonine phosphatase): enables, IDA PMID:24309106
- PSR1 (phosphatase): enables, IDA PMID:10777497; IMP PMID:12090248; IBA
- PSR2 (putative phosphatase): enables, IBA; ISA PMID:10777497
- PTC7 (type 2C protein phosphatase PTC7): enables, IDA PMID:23940037
- SIA1 (Sia1p): enables, IBA
- SPO7 (Nem1-Spo7 phosphatase regulatory subunit SPO7): contributes to, IDA (has input PAH1) PMID:15889145; IDA (has input PAH1) PMID:25359770; IBA
- SSU72 (RNA polymerase II subunit A C-terminal domain phosphatase): enables, IGI with FCP1 PMID:12660165; IEA
- WHI2 (Whi2p): contributes to, IMP PMID:12090248

Complexes and other annotated entities (4):
- Histone H2A phosphatase complex: enables, NAS PMID:16299494
- Nem1-Spo7 phosphatase complex: enables, IDA PMID:25359770
- WHI2-PSR1 phosphatase complex: enables, NAS PMID:12090248
- WHI2-PSR2 phosphatase complex: enables, NAS PMID:12090248

Further genes annotated to more specific terms (36):
MSG5, SIT4, OCA1, PTC6, NIT2, PTP1, CMP2, PPT1, PPG1, OCA6, PPZ2, PTP2, TPD3, PPH21, PTP3, YER134C, SDP1, RTR1, PPS1, PTC3, YCH1, PTC4, CNB1, PPH22, PTC1,
TEP1, PPZ1, YVH1, LTP1, PTC2, MIH1, RTR2, PTC5, CNA1, GLC7, ARR2

Identifier: GO:0004721
Synonyms: phosphoprotein phosphohydrolase activity; protein phosphatase activity
Parent terms: is a phosphatase activity; is a catalytic activity, acting on a protein
Child terms with annotated genes: protein serine/threonine phosphatase activity (28); protein tyrosine phosphatase activity (17); protein tyrosine/serine/threonine phosphatase activity (4); protein tyrosine/threonine phosphatase activity (2); MAP kinase phosphatase activity (4); [acetyl-CoA carboxylase]-phosphatase activity (1)
